Organism: Mus musculus
Source: TFLink, small-scale evidence

Targets (5):
- G6pc1 (glucose-6-phosphatase catalytic subunit 1): chromatin immunoprecipitation assay, inferred by curator [GTRD, TRRUST]; PMID 19039140, 29087512, 27924024
- Nfkbia (nuclear factor of kappa light polypeptide gene enhancer in B cells inhibitor, alpha): chromatin immunoprecipitation assay, inferred by curator [GTRD, TRRUST]; PMID 15811852, 29087512, 27924024
- Esrra (estrogen related receptor, alpha): chromatin immunoprecipitation assay, inferred by curator [GTRD, TRRUST]; PMID 29087512, 27924024, 19264843
- Adipoq (adiponectin, C1Q and collagen domain containing): inferred by curator [TRRUST]; PMID 29087512, 18584035
- Ar (androgen receptor): inferred by curator [TRRUST]; PMID 23145053, 29087512, 15983373

Transcription factor: Ncoa2 (nuclear receptor coactivator 2)
